Organism: Homo sapiens
Source: Rat Genome Database disease ontology annotations
Evidence codes: ISO sequence orthology; ISS sequence or structural similarity

Genes annotated directly (3):
- CCDC188 (coiled-coil domain containing 188): ISS from MouseDO
- CCDC159 (coiled-coil domain containing 159): ISS from MouseDO
- CNTROB (centrobin, centriole duplication and spindle assembly protein): ISO PMID:19710508

Further genes annotated to more specific terms (4):
BRDT PMFBP1 SUN5 TSGA10

Disease: male infertility due to acephalic spermatozoa
A spermatogenic failure characterized by male infertility caused by a majority of spermatozoa lacking heads.
Identifier: DOID:0112311
Synonyms: acephalic spermatozoa syndrome
Parent terms: is a spermatogenic failure
Child terms with annotated genes: spermatogenic failure 21 (1); spermatogenic failure 16 (1); spermatogenic failure 31 (1); spermatogenic failure 26 (1)
